# protein-containing complex disassembly

Organism: Dictyostelium discoideum
Source: Gene Ontology annotations
Aspect: biological process
Evidence codes: IDA direct assay

The disaggregation of a protein-containing macromolecular complex into its constituent components.

Genes annotated directly (1):
- DDB_G0279285 (UBX domain-containing protein): involved in, IDA (has input cdcD) PMID:34631722

Further genes annotated to more specific terms (46):
- abcE1 (4Fe-4S ferredoxin, iron-sulfur binding domain-containing protein)
- ak1 (Alpha kinase family protein)
- arcB (actin related protein 2/3 complex, 34 kDa subunit)
- atg12 (autophagy protein 12)
- atg8 (autophagy protein 8)
- cofA (hypothetical protein)
- cofB (hypothetical protein)
- cofC-1 (hypothetical protein)
- cofC-2 (hypothetical protein)
- cofD-1 (hypothetical protein)
- cofD-2 (hypothetical protein)
- cofE (hypothetical protein)
- cofF (hypothetical protein)
- corA (WD-40 repeat-containing protein)
- DAip1 (WD40 repeat-containing protein)
- DDB_G0268518 (hypothetical protein)
- DDB_G0272142 (hypothetical protein)
- DDB_G0276447 (BAR domain-containing protein)
- DDB_G0278233 (hypothetical protein)
- DDB_G0278505 (hypothetical protein)
- DDB_G0281521 (AAA ATPase domain-containing protein)
- DDB_G0282215 (AAA ATPase domain-containing protein)
- DDB_G0282241 (hypothetical protein)
- DDB_G0283313 (RmlC-like cupin family protein)
- DDB_G0290491 (MAP1-LC3 domain-containing protein)
- erf1 (eukaryotic petide chain release factor subunit 1)
- eRF3 (hypothetical protein)
- gcA (guanylyl cyclase)
- kif10 (kinesin family member 10)
- kif6 (SAM domain-containing protein)
- kif9 (kinesin family member 9)
- mhkA (Alpha kinase family protein)
- mhkB (Alpha kinase family protein)
- mhkC (Alpha kinase family protein)
- mhkD (Alpha kinase family protein)
- nsfA (N-ethylmaleimide-sensitive fusion protein)
- prfA (class I peptide chain release factor)
- prfB (class I peptide chain release factor)
- prpf4B (DYRK family protein kinase)
- sevA (hypothetical protein)
- sgcA (guanylyl cyclase)
- snpA (soluble NSF attachment protein alpha isoform)
- stip-1 (D111/G-patch domain-containing protein)
- stip-2 (D111/G-patch domain-containing protein)
- tipD (autophagy protein 16)
- twfA (A6 family protein kinase)

Identifier: GO:0032984
Synonyms: protein complex disassembly
Parent terms: is a cellular component disassembly; is a protein-containing complex organization
Child terms with annotated genes: translational termination (8); myosin filament disassembly (7); protein-DNA complex disassembly (1); protein-RNA complex disassembly (3); SNARE complex disassembly (2); protein depolymerization (16); vesicle uncoating (1); autophagosome maturation (7); exon-exon junction complex disassembly (1)
